Set: Suffering, Physical
Species: Homo sapiens
Database: Harmonizome dataset DisGeNET Gene-Phenotype Associations
Link: https://www.disgenet.org/browser/0/1/0/C0751408
Set type: phenotype
Association: gene-phenotype associations curated from genetic association studies
Measurement: genetic association by data aggregation from genome-wide association and other genetic association studies

Genes (50):
COMT, SLC9A1, NPPB, HCRT, EDN1, TRPA1, KNG1, DRD2, TRH, BDKRB2, PNOC, CNR1, DISC1, NTSR1, TRPV1, PROKR1, ABCB1, TNF, TAC1, NPR1, CRH, PENK, NPPA, CSF3, PDYN,
ALB, AKT1, GRIN1, HTR1A, HOXD1, PLCB1, BDKRB1, HTR3B, OPRK1, CSF2, OXT, CACNA2D1, HRH1, VIP, HGF, IFNA2, AQP1, IL1RN, HTR7, POMC, AVP, GCH1, IL2, ADM, NRG1
